# Lung_Daniel09_50genes

Organism: Homo sapiens
Source: GeneSigDB
Tissue: Lung
Study organism: Human
Platform: affy_U133Plus2
Source paper: PMID 19351829, Table11

Table 1. List of genes that are permanently changed by cell culture NOTE: The table shows the genes that are differentially expressed (adjusted P < 0.005) between XG and CL and between XG and CLX  but not between CL and CLX. Fold change (logarithmic scale on base 2) is shown for each comparison.

Genes (48):
- SLC1A3 (solute carrier family 1 member 3)
- SLC27A2 (solute carrier family 27 member 2)
- GPD2 (glycerol-3-phosphate dehydrogenase 2)
- HYLS1 (HYLS1 centriolar and ciliogenesis associated)
- MXRA5 (matrix remodeling associated 5)
- GUCY1A2 (guanylate cyclase 1 soluble subunit alpha 2)
- NOL4 (nucleolar protein 4)
- PERP (p53 apoptosis effector related to PMP22)
- ELOVL6 (ELOVL fatty acid elongase 6)
- IGF2 (insulin like growth factor 2)
- SOX9 (SRY-box transcription factor 9)
- SPINT2 (serine peptidase inhibitor, Kunitz type 2)
- PALS2 (protein associated with LIN7 2, MAGUK p55 family member)
- PITX2 (paired like homeodomain 2)
- SCGB2A1 (secretoglobin family 2A member 1)
- P2RY1 (purinergic receptor P2Y1)
- PRL (prolactin)
- ACKR3 (atypical chemokine receptor 3)
- TACSTD2 (tumor associated calcium signal transducer 2)
- CXCR4 (C-X-C motif chemokine receptor 4)
- UBE2E2 (ubiquitin conjugating enzyme E2 E2)
- NEURL1B (neuralized E3 ubiquitin protein ligase 1B)
- FGFR3 (fibroblast growth factor receptor 3)
- RNF125 (ring finger protein 125)
- CABP7 (calcium binding protein 7)
- RORB (RAR related orphan receptor B)
- PRRT3 (proline rich transmembrane protein 3)
- RIOX2 (ribosomal oxygenase 2)
- HBQ1 (hemoglobin subunit theta 1)
- GNG8 (G protein subunit gamma 8)
- COL9A3 (collagen type IX alpha 3 chain)
- TRHDE (thyrotropin releasing hormone degrading enzyme)
- SOCS2 (suppressor of cytokine signaling 2)
- DNAJA4 (DnaJ heat shock protein family (Hsp40) member A4)
- ITPR2 (inositol 1,4,5-trisphosphate receptor type 2)
- AC112641.1
- FXYD3 (FXYD domain containing ion transport regulator 3)
- MCOLN2 (mucolipin TRP cation channel 2)
- FRAS1 (Fraser extracellular matrix complex subunit 1)
- H19 (H19 imprinted maternally expressed transcript)
- CDH1 (cadherin 1)
- TMEM64 (transmembrane protein 64)
- ADRB1 (adrenoceptor beta 1)
- NKX2-2 (NK2 homeobox 2)
- CTH (cystathionine gamma-lyase)
- LGALS7B (galectin 7B)
- CPLX3 (complexin 3)
- HSPA2 (heat shock protein family A (Hsp70) member 2)
